PD186961
Homo sapiens, Probes & Drugs

Targets (5):
- CA5A (carbonic anhydrase 5A): biochemical pActivity 5.04
- CA2 (carbonic anhydrase 2): biochemical pActivity 6.06
- CA1 (carbonic anhydrase 1): biochemical pActivity 5.78
- CA5B (carbonic anhydrase 5B): biochemical pActivity 5.12
- CA4 (carbonic anhydrase 4): biochemical pActivity 5.26
